GO0050982 detection of mechanical stimulus
Homo sapiens, miEAA, miRWalk GO mature

microRNAs (14):
hsa-miR-324-5p, hsa-miR-21-5p, hsa-miR-484, hsa-miR-17-5p, hsa-miR-30c-5p, hsa-miR-155-5p, hsa-miR-26b-5p, hsa-miR-30a-5p, hsa-miR-124-3p, hsa-miR-1-3p, hsa-miR-335-5p, hsa-miR-106b-5p, hsa-miR-615-3p, hsa-miR-93-5p
